Relations of Homo sapiens GPD2 in curated interaction databases, through Pathway Commons

GPD2 interacts with ACO2 (BioGRID) [PMID 26344197]; AGR2 (BioGRID) [PMID 30575818]; AIFM1 (BioGRID) [PMID 34079125]; ALDOA (HPRD) [PMID 6406231]; APOO (BioGRID) [PMID 32877691]; AQP3 (BioGRID) [PMID 33961781]; ATP2A1 (BioGRID) [PMID 33961781]; BIRC3 (BioGRID) [PMID 30948266]; C9orf78 (BioGRID) [PMID 35241646]; CACFD1 (BioGRID) [PMID 33961781]; CCNF (BioGRID) [PMID 36114006]; CD63 (BioGRID) [PMID 33961781]; CFTR (IntAct) [PMID 36012204]; CMTM8 (BioGRID) [PMID 33961781]; COQ8A (IntAct/BioGRID) [PMID 32707033]; COX4I1 (BioGRID) [PMID 34079125]; CRELD1 (BioGRID) [PMID 33961781]; CUL7 (BioGRID) [PMID 24711643]; DIABLO (BioGRID) [PMID 32877691]; DUSP29 (IntAct/BioGRID) [PMID 27880917]; E2F3 (IntAct) [PMID 22157815]; EFTUD2 (BioGRID) [PMID 28515276]; FAF2 (BioGRID) [PMID 22939629]; GDPD5 (IntAct/BioGRID) [PMID 28514442, 33961781]; GHRL (BioGRID) [PMID 33961781].
GPD2 interacts with GSK3B (BioGRID) [PMID 30711629]; H2AP (BioGRID) [PMID 33961781]; HAX1 (IntAct/BioGRID) [PMID 26186194, 28514442, 33961781]; HDAC10 (IntAct/BioGRID) [PMID 28514442]; HSD17B1 (BioGRID) [PMID 33961781]; HSPA8 (BioGRID) [PMID 32687490]; IFT20 (BioGRID) [PMID 33961781]; IMMP1L (IntAct/BioGRID) [PMID 31617661]; LIX1L (BioGRID) [PMID 33961781]; MAPT (IntAct) [PMID 35063084]; MDFI (BioGRID) [PMID 33961781]; MT-CO2 (BioGRID) [PMID 26344197]; MTCH2 (BioGRID) [PMID 32877691]; MYC (BioGRID) [PMID 36424410]; NF2 (BioGRID) [PMID 26549023]; NPY2R (IntAct/BioGRID) [PMID 28514442]; NRP1 (BioGRID) [PMID 34709727]; NTRK1 (BioGRID) [PMID 25921289]; NUFIP1 (IntAct/BioGRID) [PMID 26186194, 28514442]; OAS3 (IntAct/BioGRID) [PMID 30833792]; OCIAD1 (BioGRID) [PMID 32877691]; OMA1 (IntAct/BioGRID) [PMID 31617661]; OPTN (BioGRID) [PMID 31723608]; PACC1 (IntAct/BioGRID) [PMID 28514442]; PARL (IntAct/BioGRID) [PMID 31617661].
GPD2 interacts with PARP1 (BioGRID) [PMID 35013556]; PCDHGB1 (IntAct/BioGRID) [PMID 28514442]; PLAC9 (BioGRID) [PMID 33961781]; PLD3 (BioGRID) [PMID 35007762]; PLEKHA4 (BioGRID) [PMID 31091453]; PLEKHG7 (IntAct/BioGRID) [PMID 28514442, 33961781]; PRKN (BioGRID) [PMID 24244333, 35509820]; PVR (IntAct/BioGRID) [PMID 28514442, 33961781]; RAB7A (BioGRID) [PMID 34432599]; RAMP2 (BioGRID) [PMID 33961781]; RPN2 (BioGRID) [PMID 36168628]; SDHB (BioGRID) [PMID 26344197]; SFXN1 (BioGRID) [PMID 34079125]; SLC18A2 (BioGRID) [PMID 33961781]; SLC25A12 (BioGRID) [PMID 32877691]; SLC25A51 (BioGRID) [PMID 32877691]; SLC39A4 (IntAct/BioGRID) [PMID 26186194, 28514442, 33961781]; SLC39A8 (IntAct/BioGRID) [PMID 28514442, 33961781]; SLC8A3 (IntAct/BioGRID) [PMID 26186194, 28514442, 33961781]; SMAD4 (BioGRID) [PMID 31932471]; SNX27 (BioGRID) [PMID 34315543]; STAU1 (BioGRID) [PMID 30948266]; TGFA (BioGRID) [PMID 33961781]; TRAPPC10 (IntAct/BioGRID) [PMID 26186194, 28514442, 33961781]; TRIM67 (BioGRID) [PMID 36215168].
GPD2 interacts with TSPAN10 (BioGRID) [PMID 33961781]; TTC19 (BioGRID) [PMID 33961781]; UQCRQ (BioGRID) [PMID 26344197]; VIRMA (BioGRID) [PMID 29507755]; WDFY2 (IntAct/BioGRID) [PMID 26186194, 28514442, 33961781].